cellular response to muramyl dipeptide
Homo sapiens, Gene Ontology annotations

Any process that results in a change in state or activity of a cell (in terms of movement, secretion, enzyme production, gene expression, etc.) as a result of a muramyl dipeptide stimulus. Muramyl dipeptide is derived from peptidoglycan.

Identifier: GO:0071225
Parent terms: is a response to muramyl dipeptide; is a cellular response to nitrogen compound; is a cellular response to oxygen-containing compound
Aspect: biological process
Evidence codes: IDA direct assay; IEA electronic annotation; IMP mutant phenotype

Genes annotated directly (10):
- LDOC1 (LDOC1 regulator of NFKB signaling): involved in, IMP PMID:27812135
- PTPN22 (protein tyrosine phosphatase non-receptor type 22): involved in, IDA (occurs in monocyte; causally upstream of negative regulation of JUN kinase activity; causally upstream of positive regulation of ERK1 and ERK2 cascade) PMID:23991106
- TRIM41 (tripartite motif containing 41): involved in, IMP PMID:27812135
- VIM (vimentin): involved in, IMP PMID:27812135
- RIPK2 (receptor interacting serine/threonine kinase 2): involved in, IDA PMID:21887730; IEA
- NOD2 (nucleotide binding oligomerization domain containing 2): involved in, IDA PMID:21887730; IMP PMID:25093298; IMP PMID:27812135
- ARHGEF2 (Rho/Rac guanine nucleotide exchange factor 2): involved in, IDA PMID:21887730
- NOD1 (nucleotide binding oligomerization domain containing 1): involved in, IMP PMID:25093298
- CHMP5 (charged multivesicular body protein 5): involved in, IMP PMID:27812135
- IRF5 (interferon regulatory factor 5): involved in, IDA (occurs in macrophage) PMID:22412986
